# spermatogenic failure 11

Organism: Drosophila melanogaster
Source: Alliance of Genome Resources disease annotations
Evidence codes: IEA electronic annotation

A spermatogenic failure that is characterized by autosomal dominant inheritance of oligozoospermia and in some cases teratozoospermia and/or moderate asthenozoospermia that has material basis in mutation in the KLHL10 gene on chromosome 17q21.

Associated genes (1):
- klhl10 (kelch like family member 10): implicated via orthology, IEA based on KLHL10 (Hsa)

Identifier: DOID:0070180
Synonyms: KLHL10-RELATED CONDITION; SPGF11
Parent terms: is a autosomal dominant disease; is a spermatogenic failure
